Organism: Mus musculus
Source: Gene Ontology annotations
Aspect: biological process
Evidence codes: IBA biological aspect of ancestor; IEA electronic annotation; IGI genetic interaction; IMP mutant phenotype; ISA sequence alignment; ISO sequence orthology; ISS sequence or structural similarity

Genes annotated directly (15):
- Drd5 (dopamine receptor D5): acts upstream of or within, IGI with Oxtr PMID:12486173; IMP PMID:12486173; IMP PMID:15598876
- Scpep1 (serine carboxypeptidase 1): involved in, IGI with Ctsa PMID:24586188
- Abcc9 (ATP-binding cassette, sub-family C member 9): acts upstream of or within, IMP PMID:31575858
- Calca (calcitonin/calcitonin-related polypeptide, alpha): acts upstream of or within, IMP PMID:10642343; IMP PMID:15583078; IMP PMID:11717154; ISA PMID:10642343 | involved in, ISO
- Drd2 (dopamine receptor D2): acts upstream of or within, IMP PMID:11566895
- Adipoq (adiponectin, C1Q and collagen domain containing): involved in, ISS; IEA; ISO
- Nos2 (nitric oxide synthase 2, inducible): involved in, IBA
- Nppa (natriuretic peptide type A): acts upstream of or within, IMP PMID:23542788 | involved in, IMP PMID:23981445; IMP PMID:26536903
- Ffar3 (free fatty acid receptor 3): involved in, IMP PMID:23401498
- Mkks (McKusick-Kaufman syndrome): acts upstream of or within, IMP PMID:18317593
- Apln (apelin): involved in, ISS; ISO; IEA
- Nos3 (nitric oxide synthase 3, endothelial cell): involved in, IBA
- Nos1 (nitric oxide synthase 1, neuronal): involved in, IBA; ISO
- Drd3 (dopamine receptor D3): acts upstream of or within, IMP PMID:9691085
- Guca2b (guanylate cyclase activator 2b): acts upstream of or within, IMP PMID:14561709

Genes annotated directly: involved in, ISO (11):
- Bdkrb2 (bradykinin receptor, beta 2)
- Cnr1 (cannabinoid receptor 1)
- Gch1 (GTP cyclohydrolase 1)
- Gnas (GNAS complex locus)
- Hrh3 (histamine receptor H3)
- Oprl1 (opioid receptor-like 1)
- Pik3r1 (phosphoinositide-3-kinase regulatory subunit 1)
- Pmch (pro-melanin-concentrating hormone)
- Ptafr (platelet-activating factor receptor)
- Rnpep (arginyl aminopeptidase (aminopeptidase B))
- Uts2r (urotensin 2 receptor)

Genes annotated directly: involved in, ISO; IEA (12):
- Abat (4-aminobutyrate aminotransferase)
- Adm2 (adrenomedullin 2)
- Adora1 (adenosine A1 receptor)
- Bdkrb1 (bradykinin receptor, beta 1)
- Gja5 (gap junction protein, alpha 5)
- Npy (neuropeptide Y)
- Oxt (oxytocin)
- Ppara (peroxisome proliferator activated receptor alpha)
- Snx5 (sorting nexin 5)
- Ucn (urocortin)
- Uts2 (urotensin 2)
- Vegfc (vascular endothelial growth factor C)

Further genes annotated to more specific terms (31):
Adra1a, Adra1d, Adrb1, Adrb2, Adrb3, Agt, Agtr2, Ahr, Arhgap42, Bbs4, Bmpr2, Cd36, Crh, G6pdx, Gpr37l1, Ier3, Kcnk6, Kdr, Kl, Mas1, Mrgprd, Nedd4l, Nppb, Ntsr1, Prcp,
Smtn, Sod2, Tac1, Tac4, Tnf, Trpv1

GO term: negative regulation of blood pressure
Any process in which the force of blood traveling through the circulatory system is decreased.
Identifier: GO:0045776
Synonyms: down regulation of blood pressure; down-regulation of blood pressure; downregulation of blood pressure
Parent terms: is a regulation of blood pressure
Child terms with annotated genes: negative regulation of systemic arterial blood pressure (35)
